Compounds and their targets, DGIdb
Organism: Homo sapiens
Each line gives the genes, then the name.

IGF1R (TTD) -> VPI-2690B
IGF1R (TTD) -> Cyclolignan picropodophyllin
IGF1R (TTD) -> RINFABATE
IGF1R (TTD) -> Somatomedin-1
IGF1R (TTD) -> RG-7010
IGF1R (TTD) -> HF-0299
IGF1R (TTD); FGFR1 (TTD) -> BMS-695735
IGF1R (TdgClinicalTrial) -> PICROPODOPHYLLIN
IGF1R (TdgClinicalTrial) -> MECASERMIN RINFIBATE
IGF1R (agonist; ChEMBL) -> MECASERMIN RINFABATE
IGF1R (agonist; GuideToPharmacology) -> INSULIN-LIKE GROWTH FACTOR 2
IGF1R (antibody, inhibitor; CancerCommons, ChEMBL, MyCancerGenome, TALC, TTD, TdgClinicalTrial); PTPRD (CIViC) -> CIXUTUMUMAB
IGF1R (antibody, inhibitor; ChEMBL, GuideToPharmacology, TTD); ERBB3 (antibody, inhibitor; ChEMBL, GuideToPharmacology, TTD); MTOR (TTD) -> ISTIRATUMAB
IGF1R (antibody, inhibitor; ChEMBL, MyCancerGenome, TALC, TdgClinicalTrial) -> FIGITUMUMAB
IGF1R (antibody, inhibitor; ChEMBL, MyCancerGenome, TALC, TdgClinicalTrial) -> DALOTUZUMAB
IGF1R (antibody, inhibitor; GuideToPharmacology, TALC, TTD) -> TEPROTUMUMAB
IGF1R (antibody, inhibitor; MyCancerGenome, TALC) -> ANTI-IGF-1R RECOMBINANT MONOCLONAL ANTIBODY BIIB022
IGF1R (inhibitor; ChEMBL) -> AVE-1642
IGF1R (inhibitor; ChEMBL) -> PL-225B
IGF1R (inhibitor; ChEMBL); PTPRD (CIViC); KRAS (CIViC) -> TEPROTUMUMAB-TRBW
IGF1R (inhibitor; ChEMBL, TALC) -> ROBATUMUMAB
IGF1R (inhibitor; ChEMBL, TTD) -> BIIB-022
IGF1R (inhibitor; ChEMBL, TTD); INSR (TTD) -> AEW-541
IGF1R (inhibitor; ChEMBL, TdgClinicalTrial); ERBB2 (inhibitor; ChEMBL, TdgClinicalTrial) -> INSM-18
IGF1R (inhibitor; GuideToPharmacology) -> GSK1511931
IGF1R (inhibitor; GuideToPharmacology) -> AG 1024
IGF1R (inhibitor; GuideToPharmacology) -> PQ401
IGF1R (inhibitor; GuideToPharmacology, MyCancerGenome); INSR (inhibitor; GuideToPharmacology); CYP3A4 (inhibitor; GuideToPharmacology) -> BMS-536924
IGF1R (inhibitor; TALC) -> VELIGROTUG
IGF2R (TTD) -> MANNOSE 6-PHOSPHATE
IGF2R (TTD) -> PXS-25
IGF2R (TTD) -> EP-128504
IGHE (TTD) -> AVP-13358
IGHE (TTD) -> PF-06444752
IGHE (TTD) -> Xmab-7195
IGHE (antibody, inhibitor; ChEMBL, GuideToPharmacology) -> LIGELIZUMAB
IGHE (antibody, inhibitor; ChEMBL, GuideToPharmacology); FCER1A (TdgClinicalTrial); MS4A2 (TdgClinicalTrial) -> OMALIZUMAB
IGHE (antibody, inhibitor; ChEMBL, GuideToPharmacology, TTD) -> QUILIZUMAB
IGHE (inhibitor; ChEMBL) -> AL-901
IGHE (inhibitor; ChEMBL) -> TALIZUMAB
